# substantia nigra pars reticulata

Organism: Mus musculus
Source: Alliance of Genome Resources curated wild-type expression
Aspect: anatomical structure

Genes expressed here (11):
- Adam11 (a disintegrin and metallopeptidase domain 11): (TS28, RNA in situ) PMID:12088751
- Atxn3 (ataxin 3): (TS28, immunohistochemistry) PMID:15233999
- Bcat1 (branched chain aminotransferase 1, cytosolic): (TS28, RNA in situ) PMID:17150414; (TS27, RNA in situ) PMID:17150414
- Foxp1 (forkhead box P1): (TS27, RNA in situ) PMID:14980377; (TS28, RNA in situ) PMID:14980377
- Gfra4 (glial cell line derived neurotrophic factor family receptor alpha 4): (TS28, RNA in situ) PMID:10958791
- Lrrk2 (leucine-rich repeat kinase 2): (TS28, RNA in situ) PMID:23675505
- Manf (mesencephalic astrocyte-derived neurotrophic factor): (TS28, immunohistochemistry) PMID:18718866
- Med1 (mediator complex subunit 1): (TS28, RNA in situ) PMID:12270043
- Nwd2 (NACHT and WD repeat domain containing 2): (TS28, RNA in situ) PMID:36341976
- Prkn (parkin RBR E3 ubiquitin protein ligase): (TS28, immunohistochemistry) PMID:11675120
- Slc17a5 (solute carrier family 17 (anion/sugar transporter), member 5): (TS28, immunohistochemistry) PMID:16023578

Identifier: EMAPA:35838
Parent terms: part of substantia nigra
